# PE(20:3(8Z,11Z,14Z)/22:6(4Z,7Z,10Z,13Z,16Z,19Z))

Organism: Homo sapiens
Source: Harmonizome dataset HMDB Metabolites of Enzymes
Set type: metabolite
Association: protein-metabolite associations by manual literature curation
Measurement: association by literature curation

Genes (42):
- PLD4 (phospholipase D family member 4)
- SELENOI (selenoprotein I)
- ATP8A2 (ATPase phospholipid transporting 8A2)
- PLSCR3 (phospholipid scramblase 3)
- ABHD4 (abhydrolase domain containing 4, N-acyl phospholipase B)
- ATP9A (ATPase phospholipid transporting 9A)
- PLA2G2E (phospholipase A2 group IIE)
- PLTP (phospholipid transfer protein)
- PLA2G10 (phospholipase A2 group X)
- PLA2G2F (phospholipase A2 group IIF)
- PLSCR2 (phospholipid scramblase 2)
- PISD (phosphatidylserine decarboxylase)
- CEPT1 (choline/ethanolamine phosphotransferase 1)
- ATP10D (ATPase phospholipid transporting 10D (putative))
- PLA2G2D (phospholipase A2 group IID)
- ATP8A1 (ATPase phospholipid transporting 8A1)
- ATP11B (ATPase phospholipid transporting 11B (putative))
- PLA2G4A (phospholipase A2 group IVA)
- PEBP4 (phosphatidylethanolamine binding protein 4)
- PLD3 (phospholipase D family member 3)
- NAPEPLD (N-acyl phosphatidylethanolamine phospholipase D)
- PLSCR1 (phospholipid scramblase 1)
- PLD2 (phospholipase D2)
- PLSCR4 (phospholipid scramblase 4)
- ATP10B (ATPase phospholipid transporting 10B (putative))
- PLA2G6 (phospholipase A2 group VI)
- ATP8B1 (ATPase phospholipid transporting 8B1)
- PLA2G5 (phospholipase A2 group V)
- ATP8B3 (ATPase phospholipid transporting 8B3)
- PLA2G3 (phospholipase A2 group III)
- ATP11A (ATPase phospholipid transporting 11A)
- PEMT (phosphatidylethanolamine N-methyltransferase)
- PLD1 (phospholipase D1)
- PLSCR5 (phospholipid scramblase family member 5)
- PLA2G4B (phospholipase A2 group IVB)
- PEBP1 (phosphatidylethanolamine binding protein 1)
- PLA2G12B (phospholipase A2 group XIIB)
- PLA2G1B (phospholipase A2 group IB)
- ATP8B2 (ATPase phospholipid transporting 8B2)
- ATP8B4 (ATPase phospholipid transporting 8B4 (putative))
- ATP10A (ATPase phospholipid transporting 10A (putative))
- ATP11C (ATPase phospholipid transporting 11C (ATP11C blood group))

Link: http://www.hmdb.ca/metabolites/HMDB09375
